# positive regulation of protein localization to early endosome (GO:1902966)

Organism: Rattus norvegicus
Source: miEAA, GO Annotations indirect mature

microRNAs (5):
- rno-miR-133a-5p
- rno-miR-150-5p
- rno-miR-203a-3p
- rno-miR-29a-3p
- rno-miR-29b-3p
